# tpiA ALE iModulon

Organism: Escherichia coli K-12 MG1655
Source: iModulonDB, dataset precise815
Method: independent component analysis of an RNA expression compendium
Expression variance explained: 0.07%

Member genes:
- ptsG (b1101): glucose-specific PTS enzyme IIBC component [Carbohydrate transport and metabolism]
- nemR (b1649): DNA-binding transcriptional repressor NemR [Transcription]
- nemA (b1650): N-ethylmaleimide reductase [Energy production and conversion]
- gloA (b1651): glyoxalase I [Amino acid transport and metabolism]
- yqhD (b3011): NADPH-dependent aldehyde reductase YqhD [Energy production and conversion]
- dkgA (b3012): methylglyoxal reductase DkgA [Function unknown]
- sbp (b3917): sulfate/thiosulfate ABC transporter periplasmic binding protein Sbp [Inorganic ion transport and metabolism]
- tpiA (b3919): triose-phosphate isomerase [Nucleotide transport and metabolism]

Category: Unknown
